Organism: Homo sapiens
Source: Harmonizome dataset GAD Gene-Disease Associations
Set type: disease
Association: gene-disease associations curated from genetic association studies
Measurement: genetic association by data aggregation from genome-wide association and other genetic association studies

Genes (12):
COL1A1 COL1A2 CYP19A1 ESR1 ESR2 GH1 IL1R1 IL6 TCIRG1 TNF TNFRSF1B VDR

Gene list: bone mass
disease cluster belonging to disease group metabolic (Genetic Association Database)
